# Carotid Artery Thrombosis

Organism: Homo sapiens
Source: Harmonizome dataset DisGeNET Gene-Disease Associations
Set type: disease
Association: gene-disease associations curated from genetic association studies
Measurement: genetic association by data aggregation from genome-wide association and other genetic association studies

Genes (29):
SERPIND1, F3, CYBB, MYH9, PARD3, DOK1, STXBP5, JTB, PLG, S100A8, NR1I2, SOD1, CD36, APLP2, TLR2, BDNF, SERPINE1, AKT3, ZEB1, ART4, ADAMTS18, VASP, DDAH1, F2RL2, P2RY12,
ITGA2B, KLKB1, ITGB3, APOLD1

Link: https://www.disgenet.org/browser/0/1/0/C0007274
